Relations of Homo sapiens GABRA3 in curated interaction databases, through Pathway Commons

GABRA3 interacts with ABCA7 (IntAct/BioGRID) [PMID 28514442, 33961781]; ALG9 (IntAct/BioGRID) [PMID 28514442, 33961781]; AMIGO1 (IntAct/BioGRID) [PMID 28514442]; EDA (IntAct/BioGRID) [PMID 28514442]; EFNB2 (BioGRID) [PMID 8559144]; EGFR (BioGRID) [PMID 28065597]; GABRA1 (HPRD) [PMID 8175718]; GABRA2 (HPRD) [PMID 8175718]; GABRA4 (HPRD) [PMID 8175718]; GABRA5 (IntAct/BioGRID) [PMID 28514442, 33961781]; GABRA6 (HPRD) [PMID 8175718]; GABRB2 (HPRD) [PMID 8175718]; GABRB3 (HPRD) [PMID 8175718]; GABRG3 (HPRD) [PMID 8175718]; GLRB (IntAct/BioGRID) [PMID 28514442, 33961781]; GPAA1 (IntAct/BioGRID) [PMID 28514442]; HLA-C (IntAct/BioGRID) [PMID 28514442, 33961781]; PIK3R1 (IntAct) [PMID 17474147]; POMT1 (IntAct/BioGRID) [PMID 28514442, 33961781]; POMT2 (BioGRID) [PMID 33961781]; SDCBP2 (IntAct/BioGRID) [PMID 21988832]; SEC11C (IntAct/BioGRID) [PMID 28514442, 33961781]; SIDT2 (BioGRID) [PMID 33961781]; SLC47A1 (IntAct/BioGRID) [PMID 28514442, 33961781]; SPCS1 (IntAct/BioGRID) [PMID 28514442, 33961781].
GABRA3 interacts with TMEM131 (IntAct/BioGRID) [PMID 28514442, 33961781]; TMEM59L (IntAct/BioGRID) [PMID 28514442, 33961781]; TTC13 (BioGRID) [PMID 33961781]; TTC17 (IntAct/BioGRID) [PMID 28514442, 33961781]; TUSC3 (IntAct/BioGRID) [PMID 28514442, 33961781]; UBQLN1 (BioGRID/HPRD) [PMID 11528422]; UGT2B7 (IntAct/BioGRID) [PMID 21988832]; WLS (IntAct/BioGRID) [PMID 28514442].
GABRA3 is in a complex with GABRB3 (IntAct) [PMID 14681455, 18790874]; GABRG2 (IntAct) [PMID 14681455, 18790874].